Disease: Kabuki make-up syndrome
Species: Homo sapiens
Database: DisGeNET, curated associations
UMLS: C0796004
Class: Congenital Abnormality

Associated genes (4):
- KMT2D (lysine methyltransferase 2D): score 1.00; CTD, GENOMICS_ENGLAND, UNIPROT; 18 papers
- KDM6A (lysine demethylase 6A): score 0.80; CTD, GENOMICS_ENGLAND, ORPHANET; 1 papers
- RAP1A (RAP1A, member of RAS oncogene family): score 0.31; ORPHANET; 1 papers
- RAP1B (RAP1B, member of RAS oncogene family): score 0.31; ORPHANET; 1 papers
